FOXN4 (Homo sapiens): relations recorded in curated interaction databases

FOXN4 interacts with AMY1A (IntAct/BioGRID) [PMID 28514442, 33961781]; AMY1B (IntAct/BioGRID) [PMID 28514442, 33961781]; AMY1C (IntAct/BioGRID) [PMID 28514442, 33961781]; ATXN1 (IntAct/BioGRID) [PMID 32296183]; EGLN3 (IntAct/BioGRID) [PMID 26972000]; FHL3 (IntAct/BioGRID) [PMID 27107012]; GABARAP (IntAct/BioGRID) [PMID 28514442]; RFX2 (IntAct/BioGRID) [PMID 32296183].